GOBP_CELL_JUNCTION_ORGANIZATION
Homo sapiens, MSigDB 2026.2.Hs, GO biological process

cell junction organization

Exact source: GO:0034330

Members (798):
ADGRL2, CPEB3, IGF1R, CYFIP1, PAK3, KLK8, PLEKHA7, ADAM22, GJC1, CRTAC1, CDH11, APOD, IL1B, CRB3, SEMA3E, DST, AKT1, PKP1, BSN, CAMSAP3, NECTIN3, CTNND2, WNT3A, ANAPC2, LRFN4,
LILRB2, GRIA1, EPHB3, PTPRA, APOE, PKHD1, STK38, ELFN2, LAMTOR2, NEDD4L, GJB2, EGFLAM, TENM4, FN1, ERBB4, RIMS1, PCDHB10, DNM3, GRHL2, CNTNAP2, TMEM108, KDR, SPARC, NEDD9, RPS6KA5,
F2RL1, PALM, PECAM1, DVL1, MIR30B, CBLN3, INA, LRFN3, ADAM23, MTSS1, CDH10, SMAD3, PATJ, UBE3B, RAB13, COL17A1, SEZ6L, MTMR2, PTPN13, PKP3, RELN, ITGB1BP1, ANK2, UBE2M, BMP6,
PCDHB9, PRRT1, MARVELD3, LGI1, IGLON5, PRKCI, GREM1, NLGN4X, THBS2, APC, CBLN2, ARHGAP39, EGLN1, LMX1A, TBCD, ASIC1, RAPSN, PHLDB2, AFDN, DAPK3, SYN3, SLC39A9, ADGRB3, CNTN2, CDH22,
TGFB1, PTPRJ, CDH12, CSMD2, GABRA3, FRMPD2, WDR1, ZDHHC2, GJA5, IGSF11, SFRP1, POTEE, MESD, POTEI, CDKL5, SLC8A2, SDK1, GRIN2B, CDH15, LIM2, DSG1, THBS1, LZTS1, TNF, SENP1,
PCDHGC4, LAMA5, VMP1, LRRK2, DLG1, ARF4, PTK2B, PRICKLE2, PAFAH1B1, AJM1, NBEA, FZD5, KIRREL3, EFHC2, DIP2A, CDH7, DSG2, DAB2IP, NLGN4Y, CORO2B, SDF4, LARGE1, RIMS3, ZNF365, DSG3,
VSIG10, CAST, SORT1, RHOG, VCP, SIPA1L1, AKAP5, LAMA1, SEMA4A, NAE1, FYN, LATS1, TLR2, PPM1F, NRN1, RAB29, F11R, MMP14, PFN1, APPL1, MPP7, ACVRL1, IQSEC2, GABRE, NLGN3,
CDH6, TENM2, CLDN7, GHSR, ACHE, TJP2, PRTN3, CLDN19, PRKACA, FGF13, LIMS2, RAPGEF2, UTRN, GJB1, RAF1, PTK7, ACTN2, GABRG3, EEF2K, C1QA, VSTM5, CDH17, PLXNA4, ROBO2, CNTN5,
RHOC, APBB2, TRPV4, CHRNA7, FRMPD4, HTR4, IL1RAPL1, ADD1, YWHAZ, NLGN1, NUMBL, KIF1A, MYCBP2, RTN4, ITGB4, CTTNBP2, RAPGEF1, CDH1, TSPAN11, ARC, TANC1, GABRG1, NPTX1, PIK3R1, WNT5A,
NRCAM, EIF4G1, PTPRF, ZC4H2, SKP1, PTPRK, SHISA6, FSCN1, SPARCL1, PKP4, NEFH, GABRA6, DAB1, PCDHB4, CLSTN3, GABRA5, TJP1, VANGL2, FGF22, INS, JUP, POTEJ, SNCB, BCR, SEZ6,
TUBB, WASF1, SNAI2, CD177, TESK2, FILIP1, PRNP, CLDN9, PFN2, SARM1, DLG2, TJP3, CLDN1, PLXNA1, LRRC4C, PLXNC1, PCDHB3, CX3CL1, MYO1C, DOCK4, FCGR2B, NRP2, PCLO, FLOT1, LSR,
MIR142, CNTN4, PCDHB6, GPM6B, CRMP1, NRXN2, DSCAM, CTNNA2, GABRG2, PPFIA1, NEUROD2, PCDHB13, FER, MARK1, BDNF, DKK1, ABL1, GRM5, SEMA7A, STAU1, INAVA, LAMC1, CTNNB1, NRP1, EPHA4,
CBLN4, TEK, HRG, DRP2, ERC1, RCC2, ADGRG1, PDZRN3, NTN1, PICK1, HMCN2, APLNR, PEAK1, ARHGEF15, CDH3, PRKCH, GABRB2, ABHD17C, MAP2K1, SEMA4D, DOCK10, DBNL, SRC, PARD6A, DUSP22,
OSBPL3, CAMK1, RAMP2, EFNA1, TGFB3, CRIPT, POTEF, ACE2, SRGAP2, ARHGAP4, LRP4, CLASP1, CX3CR1, ARF1, GPC4, BAIAP2, MYLK3, TUBA1A, IKBKB, SMAD7, PLXNA2, FBF1, LRRC4, CLDN5, ADNP,
PAK4, ERBB3, TLN1, SLITRK3, ADGRL3, LRFN1, DRD2, EFNB2, ACTN3, GPM6A, PUM2, LAMB1, SDC2, CRK, DLGAP3, SDC4, MARVELD2, FBXO45, NLGN2, ERC2, WNT4, RHOA, ARHGEF9, CASP3, CNTN6,
NTNG1, CDH9, CDC42, BCAN, IGSF9, NPHP1, PCDHB2, FGF7, SHANK1, NPHP4, SSH1, PCDHGC5, INSR, TBX5, C1QB, FERMT2, ICAM5, ROCK1, CACNB2, CLSTN1, CDH4, CHD4, LIN7A, ANKRD28, ACTL8,
MPDZ, GABRA2, PIN1, NEFL, S100A10, MYO9A, STAU2, PSEN1, SLC30A1, GJB6, ACTG1, CTNNA1, TANC2, CHRNB2, AGO2, VEGFA, LAMA3, SIGMAR1, CRKL, SEMA4C, POU4F1, CTTN, MEF2C, HOMER1, MIR431,
PDCD6IP, SEMA3F, PCDH8, PTPN23, DIXDC1, TREM2, CLASP2, CDH18, STRN, DOCK1, MAP2K4, SLC12A5, NGEF, IL1RAP, SYNDIG1, CBLN1, GJA1, CLSTN2, C1QTNF3, CAPN2, ADD2, ANK3, CORO1C, JAK1, WNT7A,
FZD9, FNTA, SPOCK2, RAB17, DAAM1, PPFIBP1, NRXN1, SORBS1, JAK2, DTNBP1, SYN1, NEDD8, SNX27, LIMCH1, PCDHB5, PCDH17, IL1RAPL2, PDLIM5, DACT1, MDGA1, DLC1, PPFIA4, PLXNB3, CNTNAP1, UGT8,
TSC1, EFNA5, CDH8, WNT7B, RAC1, ZDHHC8, ABI2, LZTS3, ABI3, CDH13, CAV1, CNKSR2, GABPA, PCDHB16, CDK5R1, RAB40A, GABRB3, ARMCX5-GPRASP2, CYFIP2, PTPN1, ABHD17B, ARHGAP33, CCDC141, PIP5K1C, ZDHHC12,
XKR8, CDH20, LSAMP, RNF7, ARHGAP6, ARF6, NCKIPSD, PLXNB2, PTEN, C3, THY1, IL10RA, RHOB, POF1B, GRID1, PDZD11, EPHB2, NPAS4, NTNG2, MICALL2, RHOU, DBN1, PRKCA, KCNK13, ARL2,
ROCK2, TGFB2, ITGA6, ZNF804A, TAOK2, FLRT3, DRD1, IRX3, DLG3, TRIM47, SLK, MAP4K4, LRRTM3, PCDHB11, CNTNAP4, THSD1, EZR, WASF3, ELFN1, ITGA2, SLITRK5, ITGA3, C1QL3, MAP1B, PLEC,
SRGAP2C, LRFN5, ABCC8, INSYN1, CAP1, AGAP1, LHFPL4, VPS35, DLG4, CUL5, ESAM, SHANK3, PLXNB1, IQSEC1, ENAH, ITPKA, TENM3, CAPRIN1, VCL, JAM3, GDF2, CHRNB1, SLC8A3, EPHB1, SNCA,
GPR158, DNER, CLDN11, ASIC2, GJD3, LRFN2, CDK5, C1QL2, TGFBR1, DUSP3, CAPZA1, LRRTM2, PARD6B, NECTIN1, RIMS2, OCLN, DAG1, TENM1, SH3GL2, VAPA, STRN4, DLGAP4, RHOD, IL17A, ARHGAP44,
PKN2, CAMKV, SLITRK1, CLDN6, ECT2, ARHGAP22, CHRD, CFL1, NRXN3, PTPRO, SYNGAP1, MAPRE3, POTEKP, PPFIA2, GNA13, GRID2, PLXNA3, RDX, RAP2A, DLG5, CSF1R, PPP1R9B, SDK2, DISC1, NOS1AP,
ZMYND8, SEZ6L2, SRGAP1, ILDR1, MACF1, SLIT1, LIN7B, SPTBN2, PDXP, OPHN1, PIP5K1A, EPB41L3, ADGRF1, SYN2, C1QL1, PKP2, MAPRE2, DHX36, OXT, HIP1R, CASKIN1, LDB1, MDGA2, CDH24, NEURL1,
CAP2, PPFIBP2, NR1H4, ITGB3, PARD3, GRN, RAP1B, REST, FAM107A, ITGAM, LRRC4B, GAP43, PLPPR4, RAB39B, WHAMM, ARHGAP32, EPHA7, CAMK2B, GPHN, LGMN, CLDN18, NPHS1, CXADR, CDC20, C1QC,
PGRMC1, TLN2, GJA4, CDH26, RTN4R, ARHGEF7, MYOC, AGRN, PCDHB14, PAK2, GPRASP3, ZNF703, IL10, FARP1, ZDHHC17, SETD5, DCTN1, ST8SIA2, AGT, PTK2, CUX2, SRCIN1, CHRNA1, RYK, FZD1,
SRGAP2B, MYOT, SRGAP3, NTM, RAB8B, PTPRS, EPHA2, FLCN, PLS3, PRICKLE1, CADM1, APP, ACTBL2, SLITRK2, PRMT8, ACE, DOK7, PPFIA3, F2R, OCEL1, ABHD17A, DMTN, EPHA3, CACNA2D3, CLN3,
LRP8, DNAJA3, ITSN1, DSC1, SYBU, WASL, RAB40C, ADAM10, GRIN3A, KIFC3, SLC6A1, CD2AP, L1CAM, SLC9A1, SLITRK6, SLC18A3, LGI2, DSP, ACTB, GABRA1, ACTN1, SLITRK4, NEGR1, SHANK2, SRPX2,
TRIP6, HAPLN4, IGSF21, HIPK1, GABRA4, PTPRD, CSK, RAC3, SPTB, KIRREL1, COL16A1, CLDN3, ITGB1, KY, KIF5B, MAPT, SHISA7, OGT, ZDHHC15, CDH19, RAP1A, PLXND1, SNAI1, MIR105-1, S1PR2,
SH3BP1, MYH10, LIMS1, WHRN, GIT1, OPCML, C5AR1, MUSK, CDHR3, LIN7C, SNCG, CAPRIN2, CDH5, NEDD4, C1QL4, AMOT, LNX1, CDH2, WASF2, CD9, CARMIL3, GHRL, SLC1A1
